Organism: Saccharomyces cerevisiae S288C
Source: Gene Ontology annotations
Aspect: molecular function
Evidence codes: IDA direct assay

Genes annotated directly (1):
- YUH1 (ubiquitin-specific protease YUH1): enables, IDA PMID:40347692

GO term: ubiquitin-like protein-specific endopeptidase activity
Catalysis of the hydrolysis of peptide bonds between an alpha-carboxyl group and an alpha-amino group within a small protein such as ubiquitin or a ubiquitin-like protein (e.g. APG8, ISG15, NEDD8, SUMO).
Identifier: GO:0070137
Synonyms: small conjugating protein-specific endopeptidase activity
Parent terms: is a cysteine-type endopeptidase activity; is a ubiquitin-like protein peptidase activity
